Organism: Homo sapiens
Source: miEAA, miRTarBase mature

microRNAs (56):
- hsa-let-7f-2-3p
- hsa-miR-100-5p
- hsa-miR-1185-1-3p
- hsa-miR-1185-2-3p
- hsa-miR-1226-3p
- hsa-miR-1247-3p
- hsa-miR-1262
- hsa-miR-192-5p
- hsa-miR-1976
- hsa-miR-215-5p
- hsa-miR-25-5p
- hsa-miR-298
- hsa-miR-3160-3p
- hsa-miR-375-3p
- hsa-miR-378a-5p
- hsa-miR-4327
- hsa-miR-4424
- hsa-miR-4487
- hsa-miR-4517
- hsa-miR-4536-3p
- hsa-miR-455-3p
- hsa-miR-4649-3p
- hsa-miR-4676-5p
- hsa-miR-4695-3p
- hsa-miR-4701-3p
- hsa-miR-4722-5p
- hsa-miR-4793-3p
- hsa-miR-508-5p
- hsa-miR-517a-3p
- hsa-miR-517b-3p
- hsa-miR-517c-3p
- hsa-miR-542-3p
- hsa-miR-558
- hsa-miR-5683
- hsa-miR-575
- hsa-miR-625-3p
- hsa-miR-640
- hsa-miR-6499-3p
- hsa-miR-6512-3p
- hsa-miR-6516-5p
- hsa-miR-661
- hsa-miR-665
- hsa-miR-6720-5p
- hsa-miR-6736-5p
- hsa-miR-6742-3p
- hsa-miR-6776-5p
- hsa-miR-6790-3p
- hsa-miR-6808-5p
- hsa-miR-6821-3p
- hsa-miR-6849-3p
- hsa-miR-6858-3p
- hsa-miR-6893-5p
- hsa-miR-7160-5p
- hsa-miR-766-3p
- hsa-miR-7703
- hsa-miR-940

microRNA set: USP1
